# sinusoidal movement variant

Organism: Caenorhabditis elegans
Source: WormBase phenotype annotations
Further genes annotated only to more specific terms: 371

Any variation in the propagation of the contraction sine wave along the body while an animal travels from one location to another, compared to control.

Genes whose perturbation gives this phenotype (5):
- acr-12 (AcetylCholine Receptor): (allele) WBPaper00042180
- asd-2 (K Homology domain-containing protein;RNA-binding protein asd-2): (RNAi) WBPaper00041641
- unc-54 (Myosin-4): (allele) WB:WBVar00241697
- unc-47 (Vesicular GABA transporter): (allele) WB:WBVar00143102
- unc-61 (Septin;Septin-type G domain-containing protein): (allele) WB:WBVar00143048

Identifier: WBPhenotype:0004018
Parent terms: is a locomotor coordination variant
Child terms with annotated genes: body bend variant (370); wavelength of movement variant (1)
